Organism: Mus musculus
Source: miEAA, GO Annotations indirect mature

microRNAs (12):
mmu-miR-709 mmu-miR-324-3p mmu-miR-1199-5p mmu-miR-876-5p mmu-miR-298-5p mmu-miR-1195 mmu-miR-5135 mmu-miR-3089-5p mmu-miR-466f-3p mmu-miR-467f mmu-miR-363-5p mmu-miR-188-5p

microRNA set: UFD1-NPL4 complex (GO:0036501)
